Gene list: GOBP_ACID_SECRETION
Species: Mus musculus
Database: MSigDB 2026.2.Mm, GO biological process
Description: acid secretion
Exact source: GO:0046717

Members (61):
- Abat (4-aminobutyrate aminotransferase)
- Abcb11 (ATP-binding cassette, sub-family B member 11)
- Abcb4 (ATP-binding cassette, sub-family B member 4)
- Acacb (acetyl-Coenzyme A carboxylase beta)
- Agxt (alanine-glyoxylate aminotransferase)
- Apba1 (amyloid beta precursor protein binding family A member 1)
- Best1 (bestrophin 1)
- Cacna1a (calcium channel, voltage-dependent, P/Q type, alpha 1A subunit)
- Cacnb4 (calcium channel, voltage-dependent, beta 4 subunit)
- Casr (calcium-sensing receptor)
- Cckar (cholecystokinin A receptor)
- Cckbr (cholecystokinin B receptor)
- Ces1a (carboxylesterase 1A)
- Ces1e (carboxylesterase 1E)
- Ces1f (carboxylesterase 1F)
- Ces1g (carboxylesterase 1G)
- Chrm5 (cholinergic receptor, muscarinic 5)
- Cldn2 (claudin 2)
- Crh (corticotropin releasing hormone)
- Drd2 (dopamine receptor D2)
- Drd3 (dopamine receptor D3)
- Fabp1 (fatty acid binding protein 1, liver)
- Gabbr1 (gamma-aminobutyric acid type B receptor subunit 1)
- Ghrl (ghrelin)
- Gpr39 (G protein-coupled receptor 39)
- Grik1 (glutamate receptor, ionotropic, kainate 1)
- Hip1r (huntingtin interacting protein 1 related)
- Hrh2 (histamine receptor H2)
- Hrh3 (histamine receptor H3)
- Htr1a (5-hydroxytryptamine (serotonin) receptor 1A)
- Htr1b (5-hydroxytryptamine (serotonin) receptor 1B)
- Htr2c (5-hydroxytryptamine (serotonin) receptor 2C)
- Htr6 (5-hydroxytryptamine (serotonin) receptor 6)
- Kcnq1 (potassium voltage-gated channel, subfamily Q, member 1)
- Myc (Myc proto-oncogene, bHLH transcription factor)
- Nf1 (neurofibromin 1)
- Nherf1 (NHERF family PDZ scaffold protein 1)
- Nmu (neuromedin U)
- Ntsr1 (neurotensin receptor 1)
- P2rx7 (purinergic receptor P2X, ligand-gated ion channel, 7)
- Pak1 (p21 (RAC1) activated kinase 1)
- Pnoc (prepronociceptin)
- Ptger3 (prostaglandin E receptor 3 (subtype EP3))
- Sct (secretin)
- Slc22a16 (solute carrier family 22 (organic cation transporter), member 16)
- Slc25a12 (solute carrier family 25 (mitochondrial carrier, Aralar), member 12)
- Slc26a6 (solute carrier family 26, member 6)
- Slc26a7 (solute carrier family 26, member 7)
- Slc32a1 (solute carrier family 32 (GABA vesicular transporter), member 1)
- Slc51a (solute carrier family 51, alpha subunit)
- Slc51b (solute carrier family 51, beta subunit)
- Slc6a1 (solute carrier family 6 (neurotransmitter transporter, GABA), member 1)
- Slc9a4 (solute carrier family 9 (sodium/hydrogen exchanger), member 4)
- Snx10 (sorting nexin 10)
- Stard10 (StAR related lipid transfer domain containing 10)
- Sv2a (synaptic vesicle glycoprotein 2a)
- Tff2 (trefoil factor 2 (spasmolytic protein 1))
- Tnf (tumor necrosis factor)
- Trh (thyrotropin releasing hormone)
- Trpc4 (transient receptor potential cation channel, subfamily C, member 4)
- Umod (uromodulin)
